Relations of Homo sapiens DLGAP4 in MSigDB transcription factor motif sets, through Pathway Commons

DLGAP4 has its expression controlled by ATF3; CEBPD; EGR1; EGR2; EGR3; ETS1; ETS2; FOXA1; FOXC1; FOXO4; GTF3A; ITGAL; LEF1; MAX; MEF2A; MYC; NKX2-1; NR1H4; POU1F1; POU2F1; POU3F2; RXRA; SMAD4; SP1; SPZ1.
DLGAP4 has its expression controlled by SREBF1; VSX1; ZIC2; ZIC3.